microRNA set: lithium ion binding (GO:0031403)
Species: Homo sapiens
Database: miEAA, GO Annotations indirect mature

microRNAs (62):
- hsa-miR-215-5p
- hsa-miR-27a-3p
- hsa-miR-1468-3p
- hsa-miR-6124
- hsa-miR-3672
- hsa-miR-4438
- hsa-miR-4690-5p
- hsa-miR-769-5p
- hsa-miR-4467
- hsa-miR-4786-5p
- hsa-miR-548f-5p
- hsa-miR-449b-5p
- hsa-miR-1252-5p
- hsa-miR-6500-3p
- hsa-miR-34a-5p
- hsa-miR-7151-3p
- hsa-miR-6504-3p
- hsa-miR-548s
- hsa-miR-6864-3p
- hsa-miR-193b-3p
- hsa-miR-3190-3p
- hsa-miR-409-5p
- hsa-miR-4453
- hsa-miR-6807-5p
- hsa-miR-3614-5p
- hsa-miR-4252
- hsa-miR-4533
- hsa-miR-922
- hsa-miR-588
- hsa-miR-16-5p
- hsa-miR-132-3p
- hsa-miR-3187-3p
- hsa-miR-214-3p
- hsa-miR-4538
- hsa-miR-192-5p
- hsa-miR-92a-3p
- hsa-miR-4433a-3p
- hsa-miR-4435
- hsa-miR-548aw
- hsa-miR-449a
- hsa-miR-548aj-5p
- hsa-miR-6868-5p
- hsa-miR-548au-3p
- hsa-miR-4768-3p
- hsa-miR-34c-5p
- hsa-miR-3619-5p
- hsa-miR-760
- hsa-miR-24-3p
- hsa-miR-221-5p
- hsa-miR-8073
- hsa-miR-4701-5p
- hsa-miR-548x-5p
- hsa-miR-6889-3p
- hsa-miR-651-3p
- hsa-miR-548g-5p
- hsa-miR-4291
- hsa-miR-744-5p
- hsa-miR-3202
- hsa-miR-3926
- hsa-miR-484
- hsa-miR-365a-3p
- hsa-miR-761
